Organism: Homo sapiens
Source: miEAA, miRPathDB GO Biological process mature

microRNAs (3):
- hsa-miR-128-1-5p
- hsa-miR-128-2-5p
- hsa-miR-153-3p

microRNA set: SNARE complex assembly
